Gene set: RFC5
Species: Homo sapiens
Database: Harmonizome dataset Pathway Commons Protein-Protein Interactions
Description: replication factor C (activator 1) 5, 36.5kDa. The elongation of primed DNA templates by DNA polymerase delta and DNA polymerase epsilon requires the accessory proteins proliferating cell nuclear antigen (PCNA) and replication factor C (RFC). RFC, also named activator 1, is a protein complex consisting of five distinct subunits of 140, 40, 38, 37, and 36 kD. This gene encodes the 36 kD subunit. This subunit can interact with the C-terminal region of PCNA. It forms a core complex with the 38 and 40 kDa subunits. The core complex possesses DNA-dependent ATPase activity, which was found to be stimulated by PCNA in an in vitro system. Alternative splicing results in multiple transcript variants. A related pseudogene has been identified on chromosome 9. [provided by RefSeq, May 2011] (NCBI Entrez Gene Database, 5985)
Link: http://www.ncbi.nlm.nih.gov/gene/5985
Set type: interacting protein
Association: protein-protein associations from low-throughput or high-throughput protein-protein interaction data
Measurement: association by data aggregation

Genes (1376):
IGF2BP2, PAK4, GTF3C1, CIRBP, KRT2, PNO1, PTGES2, CPSF6, EIF3I, SRSF9, ATAD3A, CHERP, YWHAB, DDX19A, NEDD4, EFTUD2, HDLBP, HIC2, YBX1, CPSF2, PSMA4, RFX1, TOE1, EEF1A1, RPL26,
GNL3, RAD18, SNRPA, BCR, TXN, PRPF8, SMC2, UPF1, RPL35, BUB1B, NDUFA8, PSMC6, CKAP5, MPO, SEC31B, GSPT1, NIPSNAP2, CAPZA1, PPM1D, ILF2, DHX15, ATP5MF, MCM7, RPS14, PSMB3,
SREK1, PELP1, SRPK1, DIS3L2, MRE11, ENO1, ZC3H4, RAVER1, POLD1, GTF2B, DHX30, LSM7, RPL18A, C19orf53, GEMIN5, ETFA, DPM1, ATG7, DDX23, XPA, PRH2, IGF2BP3, CDC16, C18orf32, POLB,
TIMM13, MMS19, XRN2, PFKM, FANCC, SHROOM3, RNF17, ATP5F1C, EXOC1, EIF5B, RPS13, CCT2, ANLN, PUS7, DUS3L, MAGED2, FERMT1, SETX, TRIM21, AFG2A, ARGLU1, EEF1A2, YWHAG, PPP2R1B, TSR2,
HSPA6, CPSF3, MYO15B, TUBA3E, RPL27, HBS1L, UBA5, FYTTD1, UBA52, NACA, ARF4, LRRC47, PLRG1, BTAF1, RPS10, HACD3, RPL23A, DYNC1H1, ABCB7, VCP, HLTF, PSMD12, ACTR1A, FN1, COPB2,
CPNE3, CCNB1, GPATCH4, PABPC4, KANSL1, G3BP2, KIF2A, NOP2, CDC5L, MAP7, DNAJA2, TOP2A, GATAD2A, TSLIG3B, TRUB1, EIF4G2, INTS6, SMARCA2, TUBA1C, UMPS, RAD17, EEF1B2, KIF2C, DDX6, GATAD2B,
MNDA, BABAM1, RPS8, HSP90AA2P, LIG3, CTTN, ZC3HC1, TRMT2A, SDHA, CHD3, HAUS7, POLR3D, RRP1, MLKL, CDKN2AIP, RPS20, SF3A2, GMPPA, DDX39A, EXOSC9, USO1, PDCD6IP, SEC24B, NR2C2, PURA,
UBE3C, CMAS, SMARCD1, HSPA1B, HNRNPC, C1QBP, SEC23B, HSPB1, PUM2, RPL36, SIN3A, SLIT2, MED12L, RBM17, POLE, SARS1, RPLP1, RPL10, CHD4, H1-0, ARF5, EXOC7, CHLSN, RPA2, GCDH,
RANGAP1, KRT6C, WDR77, IQGAP3, ACTL6A, EIF4H, IK, HUS1, TAF15, DDX20, PDIA6, BRD4, DDX27, LYAR, SMARCAD1, FUBP1, CAD, DDX19B, WDFY3, FUS, SUMO1, PSMD3, YTHDF3, ARHGEF2, POFUT2,
GSDME, APOBEC3C, MDC1, NOB1, SNRPD2, STK24, POLG, GAR1, RPF2, PSMC3, GFAP, EIF3H, HSP90B1, HNRNPLL, SNRPE, MARS1, TMPO, SMARCC2, AHNAK, RPS15, DAP3, NUP210, GEMIN6, NDUFS3, RBM22,
RBM45, TUBGCP3, ARID1A, FBXW7, HES1, TTK, CUL3, RTCA, ETV6, HP1BP3, MTHFD1L, BMS1, EEF2, AURKA, GOLGB1, COPS6, BUD31, MORF4L2, WDR18, H2AC4, TCP1, CDK9, GPC6, MPG, RPAP3,
SLC25A12, HSPA7, ILK, CDC20, TWF1, DNM2, SNRPA1, CCAR1, INTS10, PRPF40A, RPS29, RFC4, CSTF3, KHSRP, CWC15, DNAJA3, MED16, ARID3B, RRP1B, NSMAF, STAG1, CACYBP, GMPS, GTF3C4, DOCK8,
RAF1, SPTLC1, SNRPD1, HNRNPH1, AP3B1, PSMD1, SRSF1, NDUFA5, EIF2D, LONP1, ASF1B, RPS9, ALB, MYBBP1A, KYAT3, CBR3, PRDX1, RBM48, SF3B2, DDX3X, HMGA1, HSPH1, FBXO6, RBM42, IQGAP1,
ORC3, EHD1, PKP3, RPS5, NCAPG, TUBB4B, CHTF8, NUP107, EXOSC3, EXOC4, SFN, SNRNP40, PPFIA1, CPSF1, PRRC2A, RPS7, CCT4, PRDX2, AURKB, LARP1, PSMA5, DHX57, POLR3F, HDAC1, SRSF6,
AIMP1, RNH1, DDX1, HMGB1, RPL13, RPS24, EIF2S2, DCTN1, PLK1, MAP1S, POLRMT, NAP1L1, MRTO4, SRRT, SMC1A, IGF2BP1, TIA1, NUP153, SHOC2, DHX9, BRD8, H1-4, PAK1, EMD, PBRM1,
MEPCE, DDX39B, DOCK2, PTBP3, PPA1, YBX3, ERI1, PWP2, CHTF18, EIF3D, ZNF510, HNRNPAB, H2BC1, CAMK2G, RPS6KB2, CNOT1, HNRNPA0, HSPA4, KDM1A, POLR3H, HNRNPK, CARD10, FANCE, PICALM, FBXW8,
PRPF19, KLF16, CWF19L1, H2BC12, DMAP1, BLM, API5, KARS1, NFAT5, P4HA1, PARP4, VASP, NKRF, ARFGEF2, BCKDHA, ARRB1, ACIN1, DTYMK, NBN, RANBP2, DNAJC13, RBMX, MTMR2, RTRAF, NUP37,
ACOT8, FLCN, ASF1A, RFC2, TRMT61A, HNRNPH2, PNN, NRG1, MAP2K2, UHRF1, GPC4, SART1, NONO, ATG3, UCHL5, CNN3, RPL32, COA6, CAND1, PSMD4, HMGB3, KRT9, UBE2S, ZC3H15, PARP1,
RBM39, KBTBD6, HSPA5, BCL7C, RALY, DDB2, CBS, FANCF, HNRNPD, SLK, COPB1, PSMC1, POLD3, MGME1, PSMD13, CHEK1, PDLIM7, ARID3A, LRWD1, PPP6C, SEPTIN9, TRMT112, CPSF4, IARS1, ELAVL1,
HSPE1, STAT3, KIFBP, NUDT1, RFX5, DYNC1LI2, HSPA1L, MPP2, EIF3M, FANCG, THOC2, PCBD1, PIK3R4, IQGAP2, ACACA, RIF1, TSG101, FXR1, EIF4G1, EIF2S1, PLOD1, SNRPB, RBMS1, TMEM160, HSP90AA1,
USP10, GLA, ACTR2, HSD17B4, CDK1, RPS2, TNPO1, SMARCC1, YWHAH, TIAL1, FANCL, SNRNP70, SNRPC, GNA14, RPL35A, NUDT16L1, FOXK1, POU2F1, DNAAF4, VPS33A, RECQL, EIF4B, PUF60, WDR33, DDX47,
PRPF31, RPL36A, NIP7, TLN1, DNAJC10, RPL21, KIF11, TEX10, PSMD2, TANC2, HADHA, KPNB1, IPO9, ORC2, POLR2E, TOP1, MAP2K4, VPS51, RPS4Y2, PDHB, FAU, GTPBP1, MARK2, MRPS22, CELF2,
WRNIP1, H2BC13, ENO2, NCOR1, YWHAZ, MAGEE2, NUP93, FANCA, AASS, MED31, NOP56, SYNE1, OXSR1, GTF3C5, RPL38, DNAJA1, BZW2, SET, POLDIP3, RPS4X, SRP19, RPL4, PSMA1, NDUFS2, BUB1,
NCAPH, TPR, BZW1, DDX18, NR2F6, DDX55, APTX, SNRNP200, YTHDF2, LSM14B, IDH3B, TUBB3, CUL1, KRT10, RPL6, RPL7A, UBE2T, DDX41, CCT6A, RAD9A, PSMA7, DYNC1LI1, DNAJC9, RPS21, DIMT1,
NUP155, TFPI, CTSA, UBN1, TNRC6B, MSI2, XPO5, OLA1, INTS14, NCOR2, STAB1, SRSF11, ATP1A1, EIF5A, SNUPN, HNF1A, PSTPIP2, UNC80, LDHA, EXOC5, ARG1, EIF3G, MCM3, ABCF1, SLC25A11,
IRAK1, WIZ, ARL1, IPO13, XRCC1, SF3A1, CCT8, RIOK1, RPN2, DUT, TSR1, MAX, DBR1, NUDC, NUP88, DIAPH3, TUFM, FASN, SEPTIN7, TRA2A, PWP1, ZC3HAV1L, MATR3, RBM7, ATP5F1B,
LDLRAP1, FARSB, DDX17, CNOT10, NOP16, RBM26, TAOK1, KRT14, ECT2, XRCC6, TUBB, PSMC5, U2SURP, LARS1, CPSF7, NOLC1, RNF32-DT, NEK9, IDH3G, ELP1, LMO7, ATG4B, PARVB, EHD4, COPA,
PPT1, XPOT, SUPT5H, EDC4, PSMC4, COPS5, LARP1B, TRMT1L, NUDT21, POLD2, RNGTT, SRSF5, TBC1D15, TRIM28, HELLS, EIF3C, NIPSNAP1, RCBTB1, HDGF, ITPK1, RAE1, MLH1, CNOT12, SRSF10, MRPS2,
CDK12, YEATS4, KIF21A, MTA2, RPL18, MSH2, SUGT1, LENG9, RUVBL1, SUB1, BUD23, RPS15A, HNRNPU, CCN1, BUB3, GSTP1, AQR, RPL24, EMG1, RNASEH1, RBM10, ATR, RPS3A, ALDH18A1, HNRNPA3,
ZNF787, PELO, ASS1, G3BP1, IPO5, CDK3, EIF3B, ZCCHC3, GTF3C3, TRIP12, MDH2, BCAS2, DOCK5, CHD8, CLTCL1, TSC22D1, SMC4, NUF2, MRPS34, MOGS, NCAPD2, NELFCD, HIP1R, POLA1, TAF5L,
FNIP1, RNASE3, EXOSC4, SEC24A, SF3B3, PSIP1, RPL10A, RAB3GAP2, RBM14, PHGDH, ABCF3, NF1, CEPT1, MRPS9, SLC25A5, CNOT3, HADHB, ATM, HLA-B, GTF2I, FEN1, GPS2, SNW1, RBBP5, KRT75,
RPL37, ANXA11, SENP3, RBM4, CTNND1, BAZ1A, BAG4, MAD1L1, VIM, RBM3, HDAC2, MED12, GEMIN4, EP400, NFKB2, SRP14, SPEN, MACF1, POLR2A, TRAP1, NEDD8, GANAB, RAD50, VPS33B, CSE1L,
EEFSEC, TIMM50, TARDBP, HSD17B10, EHMT1, IMPDH2, CLINT1, HNRNPR, INTS15, VRK1, SOX9, HNRNPUL2, EIF3L, SQOR, UBL4A, YWHAQ, MCM5, MIF, SLIRP, RPL12, THOC1, RUVBL2, KDM4A, EIF3E, RAD1,
POLG2, LGMN, H1-10, ATRX, TFG, MTHFD1, CLASP1, BCLAF1, RPL5, SUPV3L1, SMCHD1, ERCC1, INTS12, CTCF, AZU1, LRRC1, ADNP, AKAP8, SMARCE1, SRRM1, EIF4A3, AP1B1, RING1, ZNF638, EWSR1,
SCRIB, USP39, HNRNPA2B1, PABPC1, PGAM5, RAD21, POLR1D, PCNT, NSUN5, MORF4L1, NIPBL, H2AZ2, DECR2, NAA38, KRT5, RPP30, NELFB, SEC24C, ALDH1B1, LLGL1, TP53, XPO1, PSPC1, PRPF6, BRIX1,
DEPDC7, TRMT6, HACL2, MCM4, SSUH2, MRPS23, EXOSC1, RNMT, SLC25A1, PRPF3, SUCLG1, CSTF2, LSM14A, NDUFS1, POLR3E, THAP1, SUPT4H1, ETF1, MELK, BID, LARP4B, METTL13, COPS3, WDR5, TNFAIP2,
FOXK2, CGGBP1, PARVA, H4C6, HSPD1, RPL30, CCT3, EIF3A, VPS36, EPB41L3, RPS6KA4, RACGAP1, ANXA7, ZNF326, CCT5, MAP2K3, GTF3C2, RPL28, SRP9, UBE2M, CSK, SPTAN1, STAG2, MTA3, MDN1,
RPL19, SMC3, HPRT1, DKC1, DRAP1, DGAT2L7P, YAE1, UBC, EIF3F, GNAS, RCOR1, RPS16, HUWE1, SSR4, ALYREF, TTC27, FMR1, RPS26, EIF2S3, METTL17, GTPBP4, TRIP13, UBR2, EPS8L2, PSMB4,
SQSTM1, H1-3, RPL27A, RPS23, FTSJ3, KCNH2, ASPH, STBD1, DRG1, EXOC3, PDXK, KRT24, CAPG, RO60, SRP68, SLC25A13, KIF4A, LRIF1, RPSA, CLTC, TSLIG3A, RPS25, THOC6, CFAP410, SHC1,
ACTB, KRT13, HIGD1A, RASAL3, ATF2, NPM1, TRIM25, U2AF2, UNC119, GULP1, SRP72, RFC3, LIN28B, MYO5C, POLR2B, HIRA, KTI12, COPG2, RBMXL2, SDHB, SRSF7, OAT, NACC1, PTBP2, DNAJB6,
NSF, PEG10, PKN2, PUS7L, ARCN1, POGZ, C8orf33, PNKP, RCN2, PRKAA1, IPO4, RPS11, ZNF121, ERCC6L, YWHAE, MSH3, RCC2, PTPN14, INTS8, RPA3, ALKBH2, NSRP1, RPS28, CHD1L, SCAF8,
XRN1, KMT2D, SRP54, DDX50, SRSF4, THRAP3, RPS12, RFC1, PFN1, RPLP0, SYNCRIP, PPIA, INTS3, DDX42, SYMPK, PSMA2, INTS13, TOX4, SEH1L, MYO9A, EXOSC10, FIP1L1, DR1, SEC61A1, ZNF281,
SATB1, SNRPB2, NXF1, SFI1, PCBP1, UBE2N, RPL17, DIS3, RBM28, TLN2, LDHB, PRDX3, ACTBL2, EPPK1, EXOC2, TPX2, MDM2, AIMP2, STRAP, AKAP8L, NFIC, PARP2, HNRNPL, CLP1, PCNA,
ATP2A2, ZBTB7C, PRKAG1, ANAPC7, HSP90AB1, BRD2, DSP, EIF6, SRRM2, BANF1, NUP133, TFAM, NUCLEOLIN, TAF9, YY1, ARFIP1, PPP2R2B, RPL23, KPNA1, HSPA12A, DNM1L, SFPQ, AMPD1, DDX5, AIFM1,
RPL22, HNF4A, PPP1CC, EEF1E1, SMN2, GABARAPL2, ERAL1, PSME4, CTNNA1, KRT71, RBM12, ACLY, HSDL2, MYO9B, PCF11, FBL, LMNA, HASPIN, CCDC59, SF3A3, PFKP, DAZAP1, SNAPC4, SF3B1, MTDH,
LRPPRC, PSMB1, RPN1, RPL14, AHCY, ROCK2, APBB1IP, NIBAN2, HMGB2, SSR1, RPS3, RSL1D1, HSPA9, KIFC1, YTHDC2, LIMS1, ERCC3, CDC27, GLUD1, LSM6, ENAH, PCBP2, KPNA4, NDC80, PPP1CA,
SKP1, FANCD2, RPS6, GRWD1, SRSF3, DIDO1, UPF2, COXFA4, LAS1L, MAPKAP1, ANAPC2, RPS27, SLC25A6, PSMD11, FANCB, DCTN2, WDR36, CNBP, SMARCB1, CD40, EPRS1, SRSF2, CTPS1, DDB1, ARAP1,
SERBP1, MTREX, RBBP7, DARS1, MSH6, H1-5, TUBA4A, RPL8, CKB, KRT16, EIF4A2, GCN1, HNRNPF, EIF4A1, H1-2, RPA1, MED4, MYH9, QARS, ILF3, KNL1, KHDRBS1, RPL10L, PUM1, RNF130,
RXRB, GRSF1, POLR1C, U2AF1, CHD7, MOV10, FAAP100, PRP4K, EEF1G, TEFM, ERH, POLR1A, PPP2CA, RPS18, MAP4, ATP1A2, SNX12, HNRNPDL, CSDE1, HSPA8, LRRC59, TAF12, EIF3K, LRRC40, PRMT1,
DDX52, PSME3, AARD, RBBP4, SMARCAL1, HAT1, SSRP1, UNC45A, LUC7L2, CRCP, EIF2B4, XPO6, ZC3HAV1, BRD7, EED, CDC73, PRCC, RPL31, FHOD1, DOCK1, RARS1, DDX46, PSMA3, RNF2, H3C2,
EIF4ENIF1, KPNA2, EXOSC2, ALDH3A2, PRDX4, RTCB, DDX24, LSM2, SSBP1, SHMT2, LSM3, PSMB5, DDX21, CCNT1, SUPT16H, PRKDC, SUMO2, USP48, WBP2, EXOSC6, H2BC21, GNB3, HNRNPM, SNX2, MYC,
SEC23A, RPL37A, ANAPC1, REPIN1, MVP, RBM27, RPLP2, KIF27, CCT7, XRCC5, NAT10, PAXIP1, RRS1, HTATSF1, RPL7L1, SCYL2, RPL11, KCNAB2, POLR2H, IDH3A, SPTBN1, TRRAP, RPS19, ASCC3, LYZ,
TBL1XR1, WAPL, RPL34, PRKCZ, PSMC2, NOP9, TUBGCP4, FAF1, MBD3, CDC23, TUBB1, INTS1, HNRNPA1, RPL15, TMOD3, SNRPG, RPL26L1, PTBP1, POLR3B, PABPN1, SF3B4, RPL3, HMGA2, PLEC, SNRPD3,
GABARAP, RANBP6, CALR, CMSS1, PLOD3, GAPDH, ATP5F1A, DPF2, PPP2R1A, TUBG1, SLC25A3, IRS4, CAPRIN1, SSB, DIAPH1, SND1, LGALS3BP, DSCC1, STAU1, ELF2, FANCI, USP24, RPS17, CTSG, ARHGEF1,
IPO7, EBNA1BP2, CSTB, RPS4Y1, KRT1, AFG2B, UBE2Q1, KEAP1, PRKCI, HNRNPH3, TPI1, MAP2K7, NR2F2, YLPM1, COPG1, SMARCA5, EHHADH, THAP11, RBM15, POLR3A, POLR3C, MCM2, DHX8, TUBGCP2, NCOA7,
TUBB2A
